Organism: Nakaseomyces glabratus CBS 138
Source: Gene Ontology annotations
Aspect: biological process
Evidence codes: IEA electronic annotation

Genes annotated directly (2):
- CAGL0M12881g: acts upstream of or within, IEA
- URA3 (orotidine-5'-phosphate decarboxylase): acts upstream of or within, IEA

GO term: 'de novo' UMP biosynthetic process
The chemical reactions and pathways resulting in the formation of UMP, uridine monophosphate, starting with the synthesis of (S)-dihydroorotate from bicarbonate; UMP biosynthesis may either occur via reduction by quinone, NAD+ or oxygen.
Identifier: GO:0044205
Synonyms: 'de novo' UMP biosynthesis
Parent terms: is a UMP biosynthetic process
